abnormal facial shape
Homo sapiens, Harmonizome dataset GWASdb SNP-Phenotype Associations

An abnormal morphology (form) of the face or its components. (Human Phenotype Ontology, HP_0001999)

Link: http://jjwanglab.org/gwasdb/gwasdb2/gwasdb2/go_trait/HP:0001999
Set type: phenotype
Association: gene-phenotype associations by manual GWAS curation
Measurement: genetic association by data aggregation from genome-wide association and other genetic association studies

Genes (20):
PAX3, BBS9, CACNA2D3, TMTC2, WDR4, NDUFV3, LINC03122, GLI2, PRKG1, ST18, IFFO2, CYRIA, CUBN, MRPL47, ACTL6A, NDUFB5, USP8, FMN1, AGBL1, MDH1B
